GO term: Seh1-associated complex
Species: Dictyostelium discoideum
Database: Gene Ontology annotations
Description: A GTPase-activating protein (GAP) complex that regulates TORC1 signaling by interacting with the Rag GTPase. In S. cerevisiae the complex contains Seh1p, Sec13p, Npr2p, Npr3p, Iml1p, Mtc5p, Rtc1p, and Sea4p.
Identifier: GO:0035859
Synonyms: GATOR complex; SEA complex
Parent terms: is a protein-containing complex
Child terms with annotated genes: GATOR2 complex (1); GATOR1 complex (3)
Aspect: cellular component
Evidence codes: IBA biological aspect of ancestor; IEA electronic annotation

Genes annotated directly (4):
- wdr24 (WD40 repeat-containing protein): part of, IEA
- DDB_G0292056 (hypothetical protein): part of, IBA; IEA
- DDB_G0304683 (hypothetical protein): part of, IBA
- DDB_G0277257 (hypothetical protein): part of, IBA

Further genes annotated to more specific terms (3):
DDB_G0280947, DDB_G0271288, DDB_G0279099
